Set: PMC3231924__F1
Species: Homo sapiens
Database: Harmonizome dataset PFOCR Pathway Figure Associations 2023
Description: Simplified scheme for TLR signaling in enterocytes (Pathway Figure Optical Character Recognition, )
Study: PMC3231924
Link: https://pfocr.wikipathways.org/figures/PMC3231924__F1.html
Set type: pathway

Genes (15):
- IK (IK cytokine)
- IRF3 (interferon regulatory factor 3)
- MYD88 (MYD88 innate immune signal transduction adaptor)
- NOD1 (nucleotide binding oligomerization domain containing 1)
- NOD2 (nucleotide binding oligomerization domain containing 2)
- TIRAP (TIR domain containing adaptor protein)
- TLR1 (toll like receptor 1)
- TLR2 (toll like receptor 2)
- TLR3 (toll like receptor 3)
- TLR4 (toll like receptor 4)
- TLR5 (toll like receptor 5)
- TLR6 (toll like receptor 6)
- TLR9 (toll like receptor 9)
- TRAF3 (TNF receptor associated factor 3)
- TRAF6 (TNF receptor associated factor 6)
